# BBX (BBX high mobility group box domain containing)

Organism: Homo sapiens
Source: ChEA3 tissue library, cervix
Content: genes co-expressed with the factor in samples of this tissue

Co-expressed genes (300):
CACUL1, FAM199X, MAGI3, PLEKHA8, HLTF, RAB3GAP2, MTR, PKN2, VPS54, PTAR1, LPGAT1, GPSM2, ZC3H11A, LTN1, XPO4, RPS6KA3, PHF3, CAND1, PHIP, RLIM, EFCAB7, ZBTB33, RP3-405J10.5, HAUS6, SMAD5,
UBXN7, PIK3C2A, RNF169, WWC2, KIF21A, CEP97, ZMYM2, CIP2A, RIMKLBP2, TASOR, DNM1L, MIB1, SRGAP2C, PTPDC1, PRKAB2, PRPF40A, ZNF770, WAPL, ELK4, DPP8, GCFC2, TPP2, RBAK, ZZZ3, MED13,
IBTK, TBL1XR1, FBXL4, SRPK1, USP24, MKLN1, U2SURP, TRIM33, RAD54B, BRWD3, PRKD3, OSBPL9, IPO7, ZNF12, MTX3, FKTN, PPP4R3B, RANBP2, APC, ZFYVE9, PRKAA2, ROCK2, ZNF148, PMS2, CCP110,
PALS2, TMEM65, MTCO1P1, USP25, TASOR2, RAVER2, CEP290, KIF14, PFKFB2, SLF1, MSH6, ETAA1, UHMK1, CHML, WWP1, SENP6, VIRMA, STRN, COX11, ZBTB41, ZNF146, TCERG1, EIF2S3, SMC3, CDC7,
RP11-384B12.3, PDS5A, NTAN1P2, RBM26, DUS4L, AGTPBP1, ARHGAP5, FBXO3, RABEP1, DDX17, NCBP1, SNX13, OGA, ABCD3, AP4E1, CEP350, SKIC3, VWDE, RHOT1, FOXJ3, SP1, RANBP3L, KLHL11, DEPDC1, PHF6,
LIN54, USP1, MAN1A2, MFN1, ZNF644, HMGB3P9, ANKRD17, QSER1, NAE1, COPB1, ARFGEF2, RP11-1070B7.3, SSX2IP, INVS, CRYBG3, ARL5A, TARBP1, UBA5, ZMYM1, PHOSPHO2, TOPBP1, PDE7A, LRRC58, TOR1AIP2, ASB14,
KIF20B, RP11-241F15.1, PANK3, KNL1, DHX15, ZFP91, EEF1AKMT2, ELP1, RC3H2, ZC3HAV1L, CH17-258A22.4, PUS7L, GMPS, DNA2, SMC6, TPR, RANBP6, CAPRIN2, ZNF749, UBR5, PLEKHA8P1, MPHOSPH9, USP37, TRIT1, XPO1,
CEP295, CEP120, CTAGE7P, FRA10AC1, MLH3, IFT80, PRRG1, ZYG11B, RP5-862P8.2, POTEF, HELZ, TRMT13, ZNF189, RP11-192M23.1, FBXO22, RMP64, WDR35, NCOA3, DMXL1, ITPRID2, USP34, BIVM-ERCC5, RP11-474D14.2, ZNF451, TOP2A,
ECT2, ATL2, SMARCAD1, SFR1P1, SLK, AC026348.1, CTA-246H3.11, CBR4, YTHDC2, APPL1, MIS18BP1, CENPF, RP11-602M11.4, REV1, PDE4D, BNIP2, RP11-175P13.3, IPO8, WAC, ZNF700, ZBTB26, USP45, FXR1, OPA1, LRPPRC,
NFIB, USP28, ASXL2, CCNT1, RALGAPB, FANCM, ANKIB1, RO60, AKAP10, RMND5A, NCBP2, TNKS2, CBX5P1, MCM8, FBXW2, PDK3, AC011330.5, ZRANB2, SAMD8, RP11-564D11.3, MON2, CRYZP1, TEX56P, CTAGE15, ZNF37A,
TDRD3, MTF2, RB1CC1, RP11-132J14.3, FAM20B, FHIP1A, FAR1, DCAF4L2, NHLRC2, CCSAP, KTN1, PARPBP, SOS1, TTC41P, FEM1B, BPNT2, INTS13, AP000705.8, BRWD1, TMPO, WDR11, ADAT2, NUP43, HECTD2, MYSM1,
SNRNP48, ANKRD27, DENND11, ZNF507, RP11-252I14.2, DCLRE1A, HS2ST1, ZHX1, PTPN4, RP11-767N6.2, CEP57, LRP6, ANAPC4, RP11-568G11.4, CFHR4, ZBTB24, NSD3, FUBP1, POU2F1, SS18, WDR76, ZNF207, NUDT13, ACAD11, GFM1
